# positive regulation of cell cycle process (GO:0090068)

Organism: Caenorhabditis elegans
Source: WormEnrichr library Coexpression Predicted GO Biological Process 2018
Set type: genes predicted for the term from their co-expression with genes already linked to it

Genes (64):
act-2 air-1 ani-1 ari-1.4 cdc-25.1 chk-1 cpb-3 ctf-4 cyb-2.1 cyb-2.2 cyk-4 daf-18 dscc-1 dvc-1 F52B5.2 fsn-1 gld-3 glp-1 gpd-1 hop-1 hsr-9 icp-1 inx-22 isw-1 lin-54
marc-3 mcm-10 mcm-7 meg-1 meg-2 meg-4 mei-1 mes-4 mex-5 mex-6 mig-5 mre-11 mrg-1 nasp-2 orc-1 pgm-3 pie-1 pig-1 plk-1 pos-1 puf-5 puf-6 rad-51 rcor-1 rfc-3
samp-1 scc-1 snpc-1.2 spn-4 sun-1 tbp-1 tdpt-1 tsp-12 unc-59 usip-1 wee-1.3 zen-4 zif-1 ztf-8
